# Methylphosphonic acid

Organism: Homo sapiens
Source: DSigDB
Evidence: text mining of abstracts

Genes named with it (2):
- AATF (apoptosis antagonizing transcription factor): PMID 24205842, 24205842, 22247004, 22247004, 22247004
- ACHE (acetylcholinesterase (Yt blood group)): PMID 20411202, 22240983, 23453838, 23453838, 23123249, 22247004
